Organism: Homo sapiens
Source: DGIdb

Targets (6):
- CCL22 (C-C motif chemokine ligand 22): NCI
- CD9 (CD9 molecule): NCI
- FCGR3A (Fc gamma receptor IIIa): NCI
- MAPK8 (mitogen-activated protein kinase 8): NCI
- PLG (plasminogen): NCI
- STAT6 (signal transducer and activator of transcription 6): NCI

Compound: RECOMBINANT EOTAXIN
